ZNF587B (zinc finger protein 587B)
Homo sapiens, ChEA3 tissue library, lung

Content: genes co-expressed with the factor in samples of this tissue

Co-expressed genes (300):
RP4-796I17.5, MTHFR, MTND2P24, UROS, NEDD8-MDP1, TBC1D20, RP11-1109M24.13, SERBP1P1, POLR3K, BIVM, POLR2M, APEX2, RHBG, ZNF577, APELA, NAP1L6P, SLC37A3, WDR59, PSMB7, MTCO1P53, UPB1, DNAAF10, FHIP2A, BRCA1, NICN1,
ZBP1, L3MBTL4, NPAP1P2, RP11-820K3.3, CRIPTO, DGCR8, CCNP, ZNF101, PNISR, RP11-1109M24.14, HEATR4, OR10V3P, GALNT9, PRKXP1, HES2, CTD-2192J16.17, CLDN19, HGSNAT, SLC25A41, ZNF575, SYT17, AC113404.1, EFCAB5, ASCC3, UNGP1,
BHMT2, ANKRD26, NFATC4, LRTM2, LAMC3, COQ4, PALM, RBM3, STEEP1, CTD-2528L19.3, DHFR2, CEP135, XRN2, WDR73, FANCE, CASQ1, RP11-542C16.2, PHF12, RUSC1, RPL5P4, NUFIP1, TMEM116, EXO5, NUDT6, RP11-428G5.7,
CRYGS, KCNAB3, SLC35G5, SVOP, PTCD2, TBX19, DOCK8-AS1, WDR7, AGPAT4, DTWD1, KIAA1614, SLC3A1, FBXO46, VAX1, GEMIN6, CCDC28A-AS1, EIF1AD, CDPF1, SH3GL1, HSPD1P6, RP11-209M4.1, RP11-791G16.2, RADIL, PCDH11Y, RP4-635E18.9,
RP11-58E21.1, TNRC6A, RPSAP36, CNGA1, PRKRA, OLA1P2, KCNT1, KLB, MGC2752, NMNAT1, CTD-2179L22.1, ZNF644, HNF4G, B3GALT5, CCZ1B, ZNF257, C19orf25, PEX16, DDX50P1, AZI2, EEF1DP3, MYO18A, SLC19A4P, KREMEN1, LAX1,
ZNF232, MAGEA10, FAIM, NLRP8, SSX5, NRDE2, MRPL48, TUBB4A, RP11-570L14.1, SLC9A4, SLC38A6, NBPF11, LILRA2, GTF2H2C, KIAA1755, RPL26P19, F8A1, ADGRF2P, PRPF40A, RP1-217P22.2, STX8, NUMBL, NME6, KLHL8, CLNK,
RP11-574E24.3, TMC7, CEP78, RP11-809N15.3, PLEKHG3, COX19, PDHX, RSPRY1, TAC4, HIC1, ZBTB3, SIN3B, NETO2, PLA2G2C, ZNF85, SDE2, TRNP1, BICRA, MALSU1, TRPM7, MSRB2, BORCS7, RSPO1, PCDHA9, STKLD1,
GSDMA, PPRC1, SENP8, ATP5MF, ANG, ZNF292, GSTT4, MAPDA, MED15P9, C19orf47, ZNF621, ARHGAP42P4, LPAR1, ANKRD19P, PTK6, XRRA1, ZNF43, ZNF84, ICE2, NUCKS1, AC129778.2, ADSL, DENND4C, TIGD7, SYAP1,
LSAMP, ADGRD2, PLA2G6, ZBTB38, RP11-270M14.1, FAM50A, H3P16, ZSCAN12, IQANK1, MIA2, SPMIP8, IRGQ, NAV2, UNC45B, EHMT1, RSU1P2, MRPS31P5, PRG2, BAG2, MYL10, KCTD19, TADA3, CARS2, NPAP1P3, ATP2B2,
ARL14EP, EXOC3L4, PRKN, PNPLA2, DCLRE1C, PCDH11X, AARD, ZFAND4, GOLGA8B, GTF3C5, RPL7P9, KRIT1, SLAMF6, NBPF12, CCM2, GGCX, MAST1, FANCM, ZNF432, IL7, SH2D3A, IMMP2L, ANKS4B, ZNF829, FYB2,
SLC60A2, RP11-44D5.1, HYKK, RASL10B, UBAP1L, RPL21P135, CD38, IL11RA, FBXO36, ZNF417, ZNF772, EIPR1, SLC25A35, LMX1B, GIMAP2, SLC67A2, POLR2J2, CDC20B, PRKCZ, CEP89, EIF2S3, CIAO3, TMEM236, GGA1, ZNF528,
KCNG4, RBM12, CEACAM8, ATAD5, SNUPN, FAN1, UBE3A, ELMOD3, DBF4, UFC1, PPARA, DNAH17, ZNF669, HRK, TMEM145, RBFOX3, PCNX4, SLC35B4, HFE, RPLP0P6, LRRN4CL, RP11-331G2.6, PLEKHH1, SLFN12, GOLGA6L4
